Organism: Homo sapiens
Source: Gene Ontology annotations
Aspect: cellular component
Evidence codes: IBA biological aspect of ancestor; IDA direct assay; IEA electronic annotation; IMP mutant phenotype; IPI physical interaction; ISS sequence or structural similarity; TAS traceable author statement

Genes annotated directly (7):
- TINF2 (TERF1 interacting nuclear factor 2): part of, IDA PMID:15383534; IPI PMID:15383534; IMP PMID:21852327; IDA PMID:23685356; 2 more
- TERF2 (telomeric repeat binding factor 2): part of, IDA PMID:15383534; IPI PMID:15383534; TAS PMID:18202258; IMP PMID:21852327; 3 more
- TERF2IP (TERF2 interacting protein): part of, IDA PMID:15383534; IPI PMID:15383534; IDA PMID:21852327; IDA PMID:23685356; 1 more
- ACD: part of, IDA PMID:15383534; IPI PMID:15383534; TAS PMID:17237768; IMP PMID:21852327; 3 more
- TERF1 (telomeric repeat binding factor 1): part of, IDA PMID:15383534; IPI PMID:15383534; TAS PMID:18202258; IDA PMID:21852327; 2 more
- POT1 (protection of telomeres 1): part of, IDA PMID:15383534; IPI PMID:15383534; TAS PMID:17237768; IMP PMID:21852327; 1 more
- TERB1 (telomere repeat binding bouquet formation protein 1): colocalizes with, ISS; IEA

GO term: shelterin complex
A nuclear telomere cap complex that is formed by the association of telomeric ssDNA- and dsDNA-binding proteins with telomeric DNA, and is involved in telomere protection and recruitment of telomerase. The complex is known to contain TERF1, TERF2, POT1, RAP1, TINF2 and ACD in mammalian cells, and Pot1, Tpz1, Rap1, Rif1, Rif2 and Taz1 in Saccharomyces. Taz1 and Rap1 (or their mammalian equivalents) form a dsDNA-binding subcomplex, Pot1 and Tpz1 form an ssDNA-binding subcomplex, and the two subcomplexes are bridged by Poz1, which acts as an effector molecule along with Ccq1.
Identifier: GO:0070187
Synonyms: Pot1 complex; Pot1-Tpz1 complex; telosome
Parent terms: is a nuclear telomere cap complex
